G beta:gamma signalling through PLC beta
Homo sapiens, Harmonizome dataset Reactome Pathways 2024

Link: https://reactome.org/PathwayBrowser/#/R-HSA-418217
Set type: pathway
Association: protein-pathway associations from curated pathways
Measurement: association by literature curation

Genes (20):
- GNG13 (G protein subunit gamma 13)
- GNG5 (G protein subunit gamma 5)
- GNB4 (G protein subunit beta 4)
- GNB1 (G protein subunit beta 1)
- GNB5 (G protein subunit beta 5)
- GNGT1 (G protein subunit gamma transducin 1)
- GNG11 (G protein subunit gamma 11)
- GNG8 (G protein subunit gamma 8)
- GNG3 (G protein subunit gamma 3)
- PLCB2 (phospholipase C beta 2)
- GNB3 (G protein subunit beta 3)
- PLCB3 (phospholipase C beta 3)
- GNG12 (G protein subunit gamma 12)
- GNG4 (G protein subunit gamma 4)
- GNG2 (G protein subunit gamma 2)
- PLCB1 (phospholipase C beta 1)
- GNB2 (G protein subunit beta 2)
- GNGT2 (G protein subunit gamma transducin 2)
- GNG10 (G protein subunit gamma 10)
- GNG7 (G protein subunit gamma 7)
